Curated Gene Ontology annotations of one organism
Evidence codes: ISS sequence or structural similarity

phenylalanine ammonia-lyase activity (molecular function, GO:0045548)
- O23924 (Phenylalanine ammonia-lyase): enables, ISS

Organism: Digitalis lanata
